Organism: Homo sapiens
Source: Harmonizome dataset GWAS Catalog SNP-Phenotype Associations
Set type: phenotype
Association: gene-phenotype associations by manual GWAS curation
Measurement: genetic association by data aggregation from genome-wide association and other genetic association studies

Genes (26):
MCM8, TMEM150B, UIMC1, HELQ, RHBDL2, PRRC2A, ASH2L, TLK1, POLG, FNDC4, SYCP2L, LOC102723403, BRSK1, TDRD3, EXO1, NLRP11, KPNA3, BANP, ADGRA2, SLC44A4, LOC101929231, LRRN4, DYNC1H1, DPH6-DT, SGIP1,
RNF44

Gene set: Menopause (age at onset)
disease cluster belonging to disease group reproduction (Genetic Association Database)
Link: https://www.ebi.ac.uk/gwas/search?query=Menopause (age at onset)
